APP
Homo sapiens, miEAA, NPInter mature

microRNAs (261):
hsa-miR-100-3p, hsa-miR-101-3p, hsa-miR-105-3p, hsa-miR-106a-3p, hsa-miR-106b-3p, hsa-miR-10a-3p, hsa-miR-1183, hsa-miR-1184, hsa-miR-1205, hsa-miR-1206, hsa-miR-1225-3p, hsa-miR-1245a, hsa-miR-1246, hsa-miR-125b-1-3p, hsa-miR-125b-2-3p, hsa-miR-126-3p, hsa-miR-1260a, hsa-miR-1260b, hsa-miR-1264, hsa-miR-1270, hsa-miR-1276, hsa-miR-128-3p, hsa-miR-1283, hsa-miR-1284, hsa-miR-1297,
hsa-miR-1303, hsa-miR-1323, hsa-miR-139-3p, hsa-miR-142-3p, hsa-miR-144-3p, hsa-miR-145-3p, hsa-miR-146a-3p, hsa-miR-147a, hsa-miR-148a-3p, hsa-miR-149-3p, hsa-miR-151a-3p, hsa-miR-153-3p, hsa-miR-1538, hsa-miR-154-3p, hsa-miR-15a-3p, hsa-miR-15b-3p, hsa-miR-16-1-3p, hsa-miR-16-2-3p, hsa-miR-17-3p, hsa-miR-181a-3p, hsa-miR-185-3p, hsa-miR-186-3p, hsa-miR-188-3p, hsa-miR-1908-5p, hsa-miR-190a-5p,
hsa-miR-190b-5p, hsa-miR-1915-3p, hsa-miR-193a-3p, hsa-miR-193b-3p, hsa-miR-195-3p, hsa-miR-199a-3p, hsa-miR-199b-3p, hsa-miR-19a-3p, hsa-miR-19b-1-5p, hsa-miR-19b-2-5p, hsa-miR-200a-3p, hsa-miR-200b-3p, hsa-miR-200c-3p, hsa-miR-202-3p, hsa-miR-203a-3p, hsa-miR-205-3p, hsa-miR-2052, hsa-miR-2054, hsa-miR-20a-3p, hsa-miR-20b-3p, hsa-miR-21-3p, hsa-miR-216a-3p, hsa-miR-216b-5p, hsa-miR-223-3p, hsa-miR-26a-1-3p,
hsa-miR-26a-2-3p, hsa-miR-26b-3p, hsa-miR-27a-3p, hsa-miR-27b-3p, hsa-miR-296-3p, hsa-miR-297, hsa-miR-298, hsa-miR-300, hsa-miR-302a-3p, hsa-miR-302b-3p, hsa-miR-302c-3p, hsa-miR-302d-3p, hsa-miR-302e, hsa-miR-31-3p, hsa-miR-3117-3p, hsa-miR-3120-3p, hsa-miR-3123, hsa-miR-3127-5p, hsa-miR-3138, hsa-miR-3143, hsa-miR-3145-3p, hsa-miR-3146, hsa-miR-3148, hsa-miR-3153, hsa-miR-3154,
hsa-miR-3156-5p, hsa-miR-3159, hsa-miR-3161, hsa-miR-3163, hsa-miR-3165, hsa-miR-3166, hsa-miR-3169, hsa-miR-3170, hsa-miR-3171, hsa-miR-3183, hsa-miR-3184-5p, hsa-miR-32-3p, hsa-miR-323a-3p, hsa-miR-324-3p, hsa-miR-328-3p, hsa-miR-330-3p, hsa-miR-335-3p, hsa-miR-337-3p, hsa-miR-338-3p, hsa-miR-33a-3p, hsa-miR-345-5p, hsa-miR-34a-3p, hsa-miR-362-3p, hsa-miR-363-3p, hsa-miR-365a-3p,
hsa-miR-369-3p, hsa-miR-372-3p, hsa-miR-373-3p, hsa-miR-374a-3p, hsa-miR-374b-3p, hsa-miR-374c-5p, hsa-miR-375-3p, hsa-miR-379-3p, hsa-miR-380-3p, hsa-miR-381-3p, hsa-miR-382-3p, hsa-miR-383-5p, hsa-miR-384, hsa-miR-409-3p, hsa-miR-411-3p, hsa-miR-423-3p, hsa-miR-424-3p, hsa-miR-4268, hsa-miR-4269, hsa-miR-4272, hsa-miR-4274, hsa-miR-4279, hsa-miR-4280, hsa-miR-4283, hsa-miR-4288,
hsa-miR-429, hsa-miR-4297, hsa-miR-4302, hsa-miR-4306, hsa-miR-4307, hsa-miR-431-3p, hsa-miR-4311, hsa-miR-432-3p, hsa-miR-4320, hsa-miR-4325, hsa-miR-4465, hsa-miR-448, hsa-miR-452-3p, hsa-miR-4644, hsa-miR-466, hsa-miR-485-3p, hsa-miR-486-3p, hsa-miR-487b-3p, hsa-miR-488-3p, hsa-miR-490-3p, hsa-miR-493-3p, hsa-miR-495-3p, hsa-miR-497-3p, hsa-miR-498-5p, hsa-miR-499a-3p,
hsa-miR-500a-3p, hsa-miR-500b-5p, hsa-miR-501-3p, hsa-miR-502-3p, hsa-miR-509-3-5p, hsa-miR-509-3p, hsa-miR-513b-5p, hsa-miR-518a-3p, hsa-miR-518b, hsa-miR-518c-3p, hsa-miR-518d-3p, hsa-miR-518f-3p, hsa-miR-519d-3p, hsa-miR-520a-3p, hsa-miR-520b-3p, hsa-miR-520c-3p, hsa-miR-520d-3p, hsa-miR-520e-3p, hsa-miR-520f-3p, hsa-miR-526b-3p, hsa-miR-532-3p, hsa-miR-545-3p, hsa-miR-548a-5p, hsa-miR-548b-3p, hsa-miR-548c-3p,
hsa-miR-548d-3p, hsa-miR-548f-3p, hsa-miR-548h-5p, hsa-miR-548i, hsa-miR-548j-5p, hsa-miR-548k, hsa-miR-548l, hsa-miR-548n, hsa-miR-548o-3p, hsa-miR-548t-5p, hsa-miR-548w, hsa-miR-551b-3p, hsa-miR-553, hsa-miR-559, hsa-miR-562, hsa-miR-570-3p, hsa-miR-576-3p, hsa-miR-577, hsa-miR-580-3p, hsa-miR-581, hsa-miR-582-3p, hsa-miR-583, hsa-miR-586, hsa-miR-590-3p, hsa-miR-600,
hsa-miR-607, hsa-miR-610, hsa-miR-620, hsa-miR-624-3p, hsa-miR-629-3p, hsa-miR-632, hsa-miR-634, hsa-miR-641, hsa-miR-644a, hsa-miR-646, hsa-miR-654-3p, hsa-miR-655-3p, hsa-miR-660-5p, hsa-miR-661, hsa-miR-662, hsa-miR-663a, hsa-miR-664a-3p, hsa-miR-665, hsa-miR-668-3p, hsa-miR-6835-3p, hsa-miR-6838-5p, hsa-miR-7-1-3p, hsa-miR-7-2-3p, hsa-miR-767-3p, hsa-miR-769-3p,
hsa-miR-770-5p, hsa-miR-802, hsa-miR-873-5p, hsa-miR-877-3p, hsa-miR-885-3p, hsa-miR-888-3p, hsa-miR-892b, hsa-miR-9-3p, hsa-miR-922, hsa-miR-93-3p, hsa-miR-96-3p
